microRNA set: AADN04003570.1
Species: Gallus gallus
Database: miEAA, miRBase Chromosomes mature

microRNAs (2):
- gga-miR-7478-5p
- gga-miR-7478-3p
